Organism: Homo sapiens
Source: miEAA, HMDD precursor

microRNAs (24):
hsa-mir-1275, hsa-mir-145, hsa-mir-146a, hsa-mir-146b, hsa-mir-150, hsa-mir-193a, hsa-mir-195, hsa-mir-199b, hsa-mir-204, hsa-mir-216a, hsa-mir-216b, hsa-mir-217, hsa-mir-221, hsa-mir-25, hsa-mir-320a, hsa-mir-338, hsa-mir-376c, hsa-mir-483, hsa-mir-505, hsa-mir-605, hsa-mir-652, hsa-mir-675, hsa-mir-874, hsa-mir-96

microRNA set: Intrahepatic Cholangiocarcinoma
